Gene class: Tissue expression cluster 26: Kidney & Intestine - Metabolism
Species: Homo sapiens
Database: Human Protein Atlas

Genes (114):
- ABCD4 (ATP binding cassette subfamily D member 4)
- ABCG5 (ATP binding cassette subfamily G member 5)
- ACE2 (angiotensin converting enzyme 2)
- ACY3 (aminoacylase 3)
- AKAP9 (A-kinase anchoring protein 9)
- AMN (amnion associated transmembrane protein)
- ANKDD1B (ankyrin repeat and death domain containing 1B)
- AOC1 (amine oxidase copper containing 1)
- ASAP2 (ArfGAP with SH3 domain, ankyrin repeat and PH domain 2)
- ASB13 (ankyrin repeat and SOCS box containing 13)
- ATRN (attractin)
- B4GALNT2 (beta-1,4-N-acetyl-galactosaminyltransferase 2 (SID blood group))
- BCL2L10 (BCL2 like 10)
- C1orf226 (chromosome 1 open reading frame 226)
- C4orf33 (chromosome 4 open reading frame 33)
- COX11 (cytochrome c oxidase copper chaperone COX11)
- CREB3L3 (cAMP responsive element binding protein 3 like 3)
- CYP2C18 (cytochrome P450 family 2 subfamily C member 18)
- CYP3A5 (cytochrome P450 family 3 subfamily A member 5)
- DDC (dopa decarboxylase)
- DHDH (dihydrodiol dehydrogenase)
- DNAJC22 (DnaJ heat shock protein family (Hsp40) member C22)
- EFNB2 (ephrin B2)
- EML4 (EMAP like 4)
- ENPEP (glutamyl aminopeptidase)
- ENSG00000284057
- ENSG00000289791
- ERCC5 (ERCC excision repair 5, endonuclease)
- ERICH4 (glutamate rich 4)
- ERLN (endoregulin)
- EXOC3L4 (exocyst complex component 3 like 4)
- FABP1 (fatty acid binding protein 1)
- FRK (fyn related Src family tyrosine kinase)
- GGT1 (gamma-glutamyltransferase 1)
- GIPC2 (GIPC PDZ domain containing family member 2)
- GK (glycerol kinase)
- GLOD5 (glyoxalase domain containing 5)
- GREM2 (gremlin 2, DAN family BMP antagonist)
- GRTP1 (growth hormone regulated TBC protein 1)
- HDHD3 (haloacid dehalogenase like hydrolase domain containing 3)
- HNF1A (HNF1 homeobox A)
- HSD11B2 (hydroxysteroid 11-beta dehydrogenase 2)
- IGSF23 (immunoglobulin superfamily member 23)
- IL10RB (interleukin 10 receptor subunit beta)
- IL32 (interleukin 32)
- KCNK5 (potassium two pore domain channel subfamily K member 5)
- KDELR2 (KDEL endoplasmic reticulum protein retention receptor 2)
- LBX2 (ladybird homeobox 2)
- LRP5 (LDL receptor related protein 5)
- LRRC19 (leucine rich repeat containing 19)
- MGAT4B (alpha-1,3-mannosyl-glycoprotein 4-beta-N-acetylglucosaminyltransferase B)
- MME (membrane metalloendopeptidase)
- MTNR1A (melatonin receptor 1A)
- MYO6 (myosin VI)
- NAAA (N-acylethanolamine acid amidase)
- NAPEPLD (N-acyl phosphatidylethanolamine phospholipase D)
- NAPRT (nicotinate phosphoribosyltransferase)
- NAT8B (N-acetyltransferase 8B (putative, gene/pseudogene))
- NCSTN (nicastrin)
- NHERF4 (NHERF family PDZ scaffold protein 4)
- NR0B2 (nuclear receptor subfamily 0 group B member 2)
- NR1I2 (nuclear receptor subfamily 1 group I member 2)
- OCIAD2 (OCIA domain containing 2)
- PCK2 (phosphoenolpyruvate carboxykinase 2, mitochondrial)
- PEPD (peptidase D)
- PGRMC2 (progesterone receptor membrane component 2)
- PHKA2 (phosphorylase kinase regulatory subunit alpha 2)
- PHYKPL (5-phosphohydroxy-L-lysine phospho-lyase)
- PLA2G12B (phospholipase A2 group XIIB)
- PLAAT4 (phospholipase A and acyltransferase 4)
- POFUT1 (protein O-fucosyltransferase 1)
- POLD4 (DNA polymerase delta 4, accessory subunit)
- PRKAB1 (protein kinase AMP-activated non-catalytic subunit beta 1)
- PRR13 (proline rich 13)
- QNG1 (Q-nucleotide N-glycosylase 1)
- RBCK1 (RANBP2-type and C3HC4-type zinc finger containing 1)
- RBM47 (RNA binding motif protein 47)
- RETSAT (retinol saturase)
- RNF125 (ring finger protein 125)
- RNF186 (ring finger protein 186)
- SCIN (scinderin)
- SEC24A (SEC24 homolog A, COPII component)
- SEMA6D (semaphorin 6D)
- SGK2 (serum/glucocorticoid regulated kinase 2)
- SLC10A5 (solute carrier family 10 member 5)
- SLC16A5 (solute carrier family 16 member 5)
- SLC17A4 (solute carrier family 17 member 4)
- SLC1A1 (solute carrier family 1 member 1)
- SLC23A1 (solute carrier family 23 member 1)
- SLC60A2 (solute carrier family 60 member 2)
- SLC6A19 (solute carrier family 6 member 19)
- SLC6A4 (solute carrier family 6 member 4)
- SLC7A9 (solute carrier family 7 member 9)
- SLC9A3 (solute carrier family 9 member A3)
- TGOLN2 (trans-golgi network protein 2)
- TLR3 (toll like receptor 3)
- TMEM139 (transmembrane protein 139)
- TMEM171 (transmembrane protein 171)
- TMEM41B (transmembrane protein 41B)
- TNFSF15 (TNF superfamily member 15)
- TOM1L1 (target of myb1 like 1 membrane trafficking protein)
- TOX3 (TOX high mobility group box family member 3)
- TSPAN1 (tetraspanin 1)
- TTC31 (tetratricopeptide repeat domain 31)
- TTC38 (tetratricopeptide repeat domain 38)
- UGDH (UDP-glucose 6-dehydrogenase)
- UGT2A3 (UDP glucuronosyltransferase family 2 member A3)
- UNC5CL (unc-5 family C-terminal like)
- USH1C (USH1 protein network component harmonin)
- VNN1 (vanin 1)
- XDH (xanthine dehydrogenase)
- XPNPEP2 (X-prolyl aminopeptidase 2)
- ZNF124 (zinc finger protein 124)
- ZNRF2 (zinc and ring finger 2)
